Mesenchymal cell, Pancreas, Pancreatic ductal adenocarcinoma
Homo sapiens, CellMarker 2.0

Cell Ontology: CL:0008019
Papers: A Notch-Dependent Inflammatory Feedback Circuit between Macrophages and Cancer Cells Regulates Pancreatic Cancer Metastasis. Cancer research 2020 (PMID 33172931)
Tissue: Pancreas
Condition: Pancreatic ductal adenocarcinoma

Marker genes (4):
- SNAI1 (snail family transcriptional repressor 1): experiment (PMID 33172931)
- SNAI2 (snail family transcriptional repressor 2): experiment (PMID 33172931)
- TWIST1 (twist family bHLH transcription factor 1): experiment (PMID 33172931)
- Vimentin: experiment (PMID 33172931)
